Relations of Homo sapiens CPLANE1 in curated interaction databases, through Pathway Commons

CPLANE1 interacts with AUH (IntAct/BioGRID) [PMID 30021884]; BRAP (IntAct) [PMID 25820252]; CAND1 (IntAct/BioGRID) [PMID 21145461]; DISC1 (IntAct) [PMID 31413325]; FXR1 (IntAct/BioGRID) [PMID 21653829]; HNRNPU (IntAct/BioGRID) [PMID 30021884]; HSF1 (BioGRID) [PMID 36339263]; NEK2 (BioGRID) [PMID 36736316]; NIN (BioGRID) [PMID 28718761]; PAK1 (IntAct/BioGRID) [PMID 20936779]; S100B (BioGRID) [PMID 33961781]; SOX2 (BioGRID) [PMID 34732716]; SRPK2 (BioGRID) [PMID 26167880]; TESK2 (IntAct/BioGRID) [PMID 32707033]; TUBGCP4 (IntAct/BioGRID) [PMID 26496610]; VIRMA (BioGRID) [PMID 29507755]; WEE1 (BioGRID) [PMID 36736316]; XRN2 (IntAct/BioGRID) [PMID 30021884].